Organism: Rattus norvegicus
Source: Gene Ontology annotations
Aspect: biological process
Further genes annotated only to more specific terms: 363
Evidence codes: IDA direct assay; IEA electronic annotation; ISO sequence orthology; ISS sequence or structural similarity

Genes annotated directly (9):
- Wnk3 (WNK lysine deficient protein kinase 3): involved in, IEA; ISO
- Fmr1 (fragile X messenger ribonucleoprotein 1): involved in, ISS; ISO
- Wnk1 (WNK lysine deficient protein kinase 1): involved in, ISS; ISO
- Syt1 (synaptotagmin 1): involved in, IDA PMID:38177243
- Fxr1 (FMR1 autosomal homolog 1): involved in, ISS; ISO
- Zar1 (zygote arrest 1): involved in, ISS; IEA; ISO
- Alkbh5 (alkB homolog 5, RNA demethylase): involved in, ISS; IEA; ISO
- Sqstm1 (sequestosome 1): involved in, IEA; ISO
- Liat1 (ligand of ATE1): involved in, IEA; ISO

Genes annotated directly: involved in, ISO (6):
- Lsm14b (LSM family member 14B)
- Ar (androgen receptor)
- Fus (Fus RNA binding protein)
- Caprin1 (cell cycle associated protein 1)
- Pspc1 (paraspeckle component 1)
- Jmjd6 (jumonji domain containing 6, arginine demethylase and lysine hydroxylase)

GO term: membraneless organelle assembly
The aggregation, arrangement and bonding together of a set of components to form a non-membrane-bounded organelle.
Identifier: GO:0140694
Synonyms: non-membrane-bounded organelle assembly; non-membrane-bounded organelle formation; non-membrane-enclosed organelle assembly; non-membrane-enclosed organelle formation
Parent terms: is a organelle assembly
Child terms with annotated genes: septin ring assembly (1); myofibril assembly (67); P-body assembly (14); cytoplasmic stress granule assembly (25); ribosome assembly (73); spindle assembly (114); kinetochore assembly (27); centriole assembly (28); lipid droplet formation (21); terminal web assembly (3)
